Organism: Homo sapiens
Source: Comparative Toxicogenomics Database

Marker or mechanism genes (126):
- ACHE (acetylcholinesterase (Yt blood group)): PMID 18482720
- ACY1 (aminoacylase 1): PMID 15108329
- ADIPOQ (adiponectin, C1Q and collagen domain containing): PMID 29723618
- AHNAK (AHNAK nucleoprotein): PMID 22138691
- AKAP13 (A-kinase anchoring protein 13): PMID 22138691
- ALAD (aminolevulinate dehydratase): PMID 21799727
- ALDH1A1 (aldehyde dehydrogenase 1 family member A1): PMID 15108329
- ALK (ALK receptor tyrosine kinase): PMID 22743654
- ALOX12B (arachidonate 12-lipoxygenase, 12R type): PMID 30258081
- ALOX5 (arachidonate 5-lipoxygenase): PMID 30258081
- ANXA4 (annexin A4): PMID 15108329
- AP5M1 (adaptor related protein complex 5 subunit mu 1): PMID 23797736
- APAF1 (apoptotic peptidase activating factor 1): PMID 17133271
- APRT (adenine phosphoribosyltransferase): PMID 15108329
- ASB15 (ankyrin repeat and SOCS box containing 15): PMID 22138691
- BAP1 (BRCA1 associated deubiquitinase 1): PMID 22138691, 22683710, 23797736, 25231345
- BCHE (butyrylcholinesterase): PMID 18482720
- BIRC7 (baculoviral IAP repeat containing 7): PMID 17437058, 25401301
- BSG (basigin (Ok blood group)): PMID 36574092
- BTG3 (BTG anti-proliferation factor 3): PMID 19221000
- CAPG (capping actin protein, gelsolin like): PMID 15108329
- CARD11 (caspase recruitment domain family member 11): PMID 22138691
- CASP2 (caspase 2): PMID 20208132
- CAT (catalase): PMID 39294077
- CNN2 (calponin 2): PMID 15108329
- CPQ (carboxypeptidase Q): PMID 25401301
- CRABP1 (cellular retinoic acid binding protein 1): PMID 16254461
- CRADD (CARD and death domain containing adaptor protein): PMID 20208132
- CRYAB (crystallin alpha B): PMID 15108329
- CSMD3 (CUB and Sushi multiple domains 3): PMID 22138691, 23797736
- CTSB (cathepsin B): PMID 15108329
- CTSD (cathepsin D): PMID 15108329
- CUL7 (cullin 7): PMID 22138691
- DAPK1 (death associated protein kinase 1): PMID 17133271
- DNHD1 (dynein heavy chain domain 1): PMID 23797736
- EEF2 (eukaryotic translation elongation factor 2): PMID 15108329
- ELOC (elongin C): PMID 23797736
- EPAS1 (endothelial PAS domain protein 1): PMID 21131975
- ERBB2 (erb-b2 receptor tyrosine kinase 2): PMID 10897039
- FAAH2 (fatty acid amide hydrolase 2): PMID 25401301
- FAM111B (FAM111 trypsin like peptidase B): PMID 22138691
- FLCN (folliculin): PMID 12204536
- FMN2 (formin 2): PMID 22138691
- FPGT (fucose-1-phosphate guanylyltransferase): PMID 23797736
- GJB1 (gap junction protein beta 1): PMID 18264126
- GPX1 (glutathione peroxidase 1): PMID 39294077
- GRB7 (growth factor receptor bound protein 7): PMID 23797736
- GSTM1 (glutathione S-transferase mu 1): PMID 18566013, 26656529
- GSTP1 (glutathione S-transferase pi 1): PMID 15108329
- GSTT1 (glutathione S-transferase theta 1): PMID 18566013, 26656529
- HARS1 (histidyl-tRNA synthetase 1): PMID 15108329
- HNF1A (HNF1 homeobox A): OMIM 144700
- HNF1B (HNF1 homeobox B): PMID 39887605
- HSPA9 (heat shock protein family A (Hsp70) member 9): PMID 15108329
- HSPB1 (heat shock protein family B (small) member 1): PMID 15108329
- HSPD1 (heat shock protein family D (Hsp60) member 1): PMID 15108329
- IL13 (interleukin 13): PMID 22317767
- IL4R (interleukin 4 receptor): PMID 22317767, 30472377
- IL6 (interleukin 6): PMID 7834629
- IL6R (interleukin 6 receptor): PMID 7834629
- INPP4B (inositol polyphosphate-4-phosphatase type II B): PMID 29415082
- KCNMA1 (potassium calcium-activated channel subfamily M alpha 1): PMID 23797736
- KDM5C (lysine demethylase 5C): PMID 22138691
- KEAP1 (kelch like ECH associated protein 1): PMID 23797736
- KRT32 (keratin 32): PMID 23797736
- KRT7 (keratin 7): PMID 15108329, 16927643
- KRT8 (keratin 8): PMID 15108329
- L1CAM (L1 cell adhesion molecule): PMID 21097529
- LDHB (lactate dehydrogenase B): PMID 15108329
- LMAN2L (lectin, mannose binding 2 like): PMID 23797736
- LRP1B (LDL receptor related protein 1B): PMID 22138691
- LRRK2 (leucine rich repeat kinase 2): PMID 22138691
- M6PR (mannose-6-phosphate receptor, cation dependent): PMID 23797736
- MET (MET proto-oncogene, receptor tyrosine kinase): PMID 25401301
- MITF (melanocyte inducing transcription factor): PMID 22012259
- MLLT10 (MLLT10 histone lysine methyltransferase DOT1L cofactor): PMID 23797736
- MSGN1 (mesogenin 1): PMID 23797736
- MTOR (mechanistic target of rapamycin kinase): PMID 23797736
- MUC4 (mucin 4, cell surface associated): PMID 23797736
- NAV3 (neuron navigator 3): PMID 22138691
- NDRG1 (N-myc downstream regulated 1): PMID 15108329
- NF2 (NF2, moesin-ezrin-radixin like (MERLIN) tumor suppressor): PMID 25401301
- NLRP12 (NLR family pyrin domain containing 12): PMID 23797736
- OGG1 (8-oxoguanine DNA glycosylase): OMIM 144700
- OR4C13 (olfactory receptor family 4 subfamily C member 13): PMID 23797736
- PAK1 (p21 (RAC1) activated kinase 1): PMID 17621631
- PBRM1 (polybromo 1): PMID 22138691, 23797736
- PDHB (pyruvate dehydrogenase E1 subunit beta): PMID 25401301
- PDXDC1 (pyridoxal dependent decarboxylase domain containing 1): PMID 25401301
- PEBP1 (phosphatidylethanolamine binding protein 1): PMID 25329396
- PGK1 (phosphoglycerate kinase 1): PMID 15108329
- PIDD1 (p53-induced death domain protein 1): PMID 20208132
- PIK3CA (phosphatidylinositol-4,5-bisphosphate 3-kinase catalytic subunit alpha): PMID 23797736
- PNKD (PNKD metallo-beta-lactamase domain containing): PMID 25401301
- POMC (proopiomelanocortin): PMID 2844640
- PRAME (PRAME nuclear receptor transcriptional regulator): PMID 16179254
- PRCC (proline rich mitotic checkpoint control factor): OMIM 605074
- PTEN (phosphatase and tensin homolog): PMID 25401301
- PTGS2 (prostaglandin-endoperoxide synthase 2): PMID 12664575
- PVALB (parvalbumin): PMID 16927643
- RELA (RELA proto-oncogene, NF-kB subunit): PMID 18089796
- RNF139 (ring finger protein 139): OMIM 144700
- RPL14 (ribosomal protein L14): PMID 23797736
- RYR1 (ryanodine receptor 1): PMID 22138691
- SCARB1 (scavenger receptor class B member 1): PMID 21131975
- SETD2 (SET domain containing 2, histone lysine methyltransferase): PMID 22138691, 23797736
- SFRP2 (secreted frizzled related protein 2): PMID 18404682
- SHANK1 (SH3 and multiple ankyrin repeat domains 1): PMID 22138691
- SLC2A1 (solute carrier family 2 member 1): PMID 7921415
- SLC5A3 (solute carrier family 5 member 3): PMID 25401301
- SOD2 (superoxide dismutase 2): PMID 15108329
- SPTBN4 (spectrin beta, non-erythrocytic 4): PMID 22138691
- SYNE2 (spectrin repeat containing nuclear envelope protein 2): PMID 22138691
- TAGLN2 (transgelin 2): PMID 15108329
- TET2 (tet methylcytosine dioxygenase 2): PMID 23797736
- TFE3 (transcription factor binding to IGHM enhancer 3): OMIM 300854
- TGM2 (transglutaminase 2): PMID 15108329
- TP53 (tumor protein p53): PMID 17275163, 22138691, 23797736, 25401301
- TSC1 (TSC complex subunit 1): PMID 22138691
- UNC5C (unc-5 netrin receptor C): PMID 21600761
- VHL (von Hippel-Lindau tumor suppressor): PMID 10340905, 11171960, 15177666, 19473641, 21097529
- VMO1 (vitelline membrane outer layer 1 homolog): PMID 23797736
- YIPF3 (Yip1 domain family member 3): PMID 23797736
- ZNF536 (zinc finger protein 536): PMID 23797736
- ZNF765 (zinc finger protein 765): PMID 25401301
- ZNF804A (zinc finger protein 804A): PMID 22138691

Therapeutic target genes (4):
- BIRC5 (baculoviral IAP repeat containing 5): PMID 16188142
- FLT1 (fms related receptor tyrosine kinase 1): PMID 16596207
- IFNA2 (interferon alpha 2): PMID 8886046
- TNFSF10 (TNF superfamily member 10): PMID 20403343

Disease: Carcinoma, Renal Cell
Identifier: MESH:D002292
